# mmu-miR-654-5p

Organism: Mus musculus
Source: RegNetwork

Targets (158):
4921509C19Rik, 4921539E11Rik, 4931414P19Rik, Adissp, Aldh8a1, Amotl1, Ap3s1, Asap1, Ate1, Atg9a, Avil, Bmal1, Bmpr2, C77370, Cadps2, Calm2, Ccdc178, Ccndbp1, Cd200r2, Cdk16, Clmp, Col15a1, Dag1, Dbx1, Ddx19a,
Defb48, Dlc1, Dmac1, Dock10, Dpp3, E2f1, E2f7, Eif3f, Elapor1, Erich3, Erlec1, Fbn1, Fcrl2, Fmnl2, Fundc1, Gabra6, Gm11961, Gna13, Grn, Gucy2c, Hey1, Hmx3, Hopx, Hspa2, Hycc1,
Igfbp4, Igsf10, Il19, Jun, Kcna2, Kcnip1, Kcnj14, Kctd5, Kif21b, Lef1, Lrrc36, Lrrc41, Lrrfip2, M6pr, Macrod2, Maml2, Mat2b, Mfap3, Mindy3, Mpc2, Myl3, Myo5a, Myom2, Naa35, Nab2,
Ncoa2, Ndp, Ndst2, Ndufb11, Nectin3, Nop9, Nr3c2, Nxph1, Pabir1, Pax9, Pbx3, Pcyox1l, Pds5b, Pdzd11, Pex3, Phc2, Plekha5, Ppip5k1, Ppp2ca, Psma6, Pum1, Rab30, Rbm22, Rchy1, Relch,
Rer1, Rfx3, Rnf103, Rnpc3, Rpusd3, Samsn1, Sdf2, Selenof, Senp7, Sfrp2, Sh3gl3, Sip1, Slc2a8, Slc44a1, Smyd4, Snai2, Snrk, Snx2, Spatc1l, Spns1, Srrm1, Srrm3, Srsf11, Stag2, Stambp,
Stra6l, Strn, Taf5, Taok1, Tceanc2, Tgfb3, Tgfbrap1, Thap12, Tm2d3, Tmem167b, Tmem223, Tmod2, Tob2, Tpt1, Trappc8, Triap1, Trim2, Trim24, Trim66, Tsg101, Tsn, Tti1, Ublcp1, Unc5cl, Usp33,
Vamp3, Vcl, Wasf1, Ybx1, Zcchc3, Zfp219, Zfp280d, Zmynd8
